Gene list: UBE2A
Species: Homo sapiens
Database: Harmonizome dataset MSigDB Cancer Gene Co-expression Modules
Description: ubiquitin-conjugating enzyme E2A. The modification of proteins with ubiquitin is an important cellular mechanism for targeting abnormal or short-lived proteins for degradation. Ubiquitination involves at least three classes of enzymes: ubiquitin-activating enzymes, ubiquitin-conjugating enzymes, and ubiquitin-protein ligases. This gene encodes a member of the E2 ubiquitin-conjugating enzyme family. This enzyme is required for post-replicative DNA damage repair, and may play a role in transcriptional regulation. Mutations in this gene are associated with mental retardation. Alternative splicing results in multiple transcript variants. [provided by RefSeq, Aug 2013] (NCBI Entrez Gene Database, 7319)
Link: http://www.broadinstitute.org/gsea/msigdb/cards/MORF_UBE2A
Set type: co-expressed gene
Association: gene-gene associations by co-expression of genes across collections of microarray samples
Measurement: gene expression by microarray or RNA-seq

Genes (49):
PEX11B, ARF5, TPR, ATP6V1F, MRPL28, CANX, PRKAR1A, XPC, ZZZ3, ARPC5, ZNHIT1, UFD1, LASP1, VGLL4, DDB1, PARN, ATXN2, NUBP1, SMAD2, PRKAG1, DNPEP, ARCN1, TBCB, RAB11A, CAPZB,
UBA1, PDCD10, PSMD10, RETREG3, RPRD2, MYL12B, HACL2, CUL4B, RAB1A, PRPSAP1, DNAJC13, RASA1, FBXW11, HTATSF1, PPP1R7, SARS1, MEA1, PPP1R11, CALM2, PSMB6, SEC22B, UBE2A, METAP1, RAC1
